Organism: Schizosaccharomyces pombe
Source: PomBase single-locus phenotype annotations

Genes whose perturbation gives this phenotype (1):
- pps1: pps1delta (deletion, Enzyme assay data) PMID:17905925

Phenotype: decreased CDP-diacylglycerol-serine O-phosphatidyltransferase activity
A molecular function phenotype in which the observed rate of CDP-diacylglycerol-serine O-phosphatidyltransferase activity is decreased.
Identifier: FYPO:0001292
Synonyms: reduced CDP-diacylglycerol-serine O-phosphatidyltransferase activity
Parent terms: is a decreased catalytic activity; is a abnormal CDP-diacylglycerol-serine O-phosphatidyltransferase activity
